Nonsense-mediated mRNA decay
Homo sapiens, Human Protein Atlas

Genes (30):
- CASC3 (CASC3 exon junction complex subunit)
- CTIF (cap binding complex dependent translation initiation factor)
- DCP1A (decapping mRNA 1A)
- DCP1B (decapping mRNA 1B)
- DCP2 (decapping mRNA 2)
- EIF4A3 (eukaryotic translation initiation factor 4A3)
- ETF1 (eukaryotic translation termination factor 1)
- EXOSC10 (exosome component 10)
- GSPT1 (G1 to S phase transition 1)
- GSPT2 (G1 to S phase transition 2)
- MAGOH (mago homolog, exon junction complex subunit)
- NCBP1 (nuclear cap binding protein subunit 1)
- NCBP2 (nuclear cap binding protein subunit 2)
- PABPC1 (poly(A) binding protein cytoplasmic 1)
- PARN (poly(A)-specific ribonuclease)
- PNLDC1 (PARN like ribonuclease domain containing exonuclease 1)
- PNRC2 (proline rich nuclear receptor coactivator 2)
- PYM1 (PYM1 exon junction complex associated factor)
- RBM8A (RNA binding motif protein 8A)
- RNPS1 (RNA binding protein with serine rich domain 1)
- SMG1 (SMG1 nonsense mediated mRNA decay associated PI3K related kinase)
- SMG5 (SMG5 nonsense mediated mRNA decay factor)
- SMG6 (SMG6 nonsense mediated mRNA decay factor)
- SMG7 (SMG7 nonsense mediated mRNA decay factor)
- SMG8 (SMG8 nonsense mediated mRNA decay factor)
- SMG9 (SMG9 nonsense mediated mRNA decay factor)
- UPF1 (UPF1 RNA helicase and ATPase)
- UPF2 (UPF2 regulator of nonsense mediated mRNA decay)
- UPF3A (UPF3A regulator of nonsense mediated mRNA decay)
- UPF3B (UPF3B regulator of nonsense mediated mRNA decay)
